# SAXITOXIN

Organism: Homo sapiens
Source: DGIdb

Targets (4):
- SCN3A (sodium voltage-gated channel alpha subunit 3): blocker; GuideToPharmacology
- SCN8A (sodium voltage-gated channel alpha subunit 8): blocker; GuideToPharmacology
- SCN1A (sodium voltage-gated channel alpha subunit 1): blocker; GuideToPharmacology
- SCN9A (sodium voltage-gated channel alpha subunit 9): blocker; GuideToPharmacology
